CONNECTIVE TISSUE CANCER
Homo sapiens, Enrichr library Jensen DISEASES Curated 2025

Set type: genes associated with a disease
Resource: http://diseases.jensenlab.org/

Genes (11):
ABCB7, COL1A1, ERG, ETV1, ETV4, EWSR1, FEV, FLI1, FUS, PDGFB, TBXT
